# amide binding (GO:0033218)

Organism: Homo sapiens
Source: miEAA, GO Annotations indirect mature

microRNAs (130):
hsa-miR-106b-3p, hsa-miR-10a-5p, hsa-miR-1183, hsa-miR-1249-5p, hsa-miR-1275, hsa-miR-1296-3p, hsa-miR-1321, hsa-miR-141-3p, hsa-miR-149-3p, hsa-miR-181b-2-3p, hsa-miR-181b-3p, hsa-miR-193b-3p, hsa-miR-193b-5p, hsa-miR-200a-3p, hsa-miR-2276-5p, hsa-miR-2355-5p, hsa-miR-25-3p, hsa-miR-30a-5p, hsa-miR-3120-5p, hsa-miR-3126-5p, hsa-miR-3170, hsa-miR-34b-3p, hsa-miR-361-3p, hsa-miR-3667-3p, hsa-miR-3679-3p,
hsa-miR-378j, hsa-miR-412-3p, hsa-miR-4251, hsa-miR-4256, hsa-miR-4270, hsa-miR-432-3p, hsa-miR-4323, hsa-miR-4420, hsa-miR-4433a-3p, hsa-miR-4433b-3p, hsa-miR-4441, hsa-miR-4481, hsa-miR-4496, hsa-miR-4510, hsa-miR-4525, hsa-miR-4659a-3p, hsa-miR-4659b-3p, hsa-miR-4665-5p, hsa-miR-4723-5p, hsa-miR-4728-5p, hsa-miR-4738-3p, hsa-miR-4739, hsa-miR-4745-5p, hsa-miR-4750-3p, hsa-miR-4756-5p,
hsa-miR-4768-3p, hsa-miR-4782-5p, hsa-miR-5010-5p, hsa-miR-5089-5p, hsa-miR-518c-5p, hsa-miR-521, hsa-miR-539-5p, hsa-miR-548a-5p, hsa-miR-548ab, hsa-miR-548ad-5p, hsa-miR-548ae-3p, hsa-miR-548ae-5p, hsa-miR-548ah-3p, hsa-miR-548aj-3p, hsa-miR-548ak, hsa-miR-548am-3p, hsa-miR-548am-5p, hsa-miR-548ap-5p, hsa-miR-548aq-3p, hsa-miR-548aq-5p, hsa-miR-548ar-5p, hsa-miR-548as-5p, hsa-miR-548au-5p, hsa-miR-548ay-5p, hsa-miR-548b-5p,
hsa-miR-548bb-5p, hsa-miR-548c-5p, hsa-miR-548d-5p, hsa-miR-548h-5p, hsa-miR-548i, hsa-miR-548j-3p, hsa-miR-548j-5p, hsa-miR-548o-5p, hsa-miR-548w, hsa-miR-548x-3p, hsa-miR-548y, hsa-miR-559, hsa-miR-5698, hsa-miR-5706, hsa-miR-6085, hsa-miR-6127, hsa-miR-6129, hsa-miR-6130, hsa-miR-6133, hsa-miR-619-5p, hsa-miR-625-5p, hsa-miR-626, hsa-miR-6506-5p, hsa-miR-6734-3p, hsa-miR-6742-5p,
hsa-miR-6750-5p, hsa-miR-6754-3p, hsa-miR-6754-5p, hsa-miR-6759-3p, hsa-miR-6760-3p, hsa-miR-6768-5p, hsa-miR-6785-5p, hsa-miR-6793-3p, hsa-miR-6797-5p, hsa-miR-6802-3p, hsa-miR-6813-5p, hsa-miR-6822-5p, hsa-miR-6834-5p, hsa-miR-6839-5p, hsa-miR-6846-3p, hsa-miR-6855-5p, hsa-miR-6856-3p, hsa-miR-6859-3p, hsa-miR-6870-5p, hsa-miR-6875-3p, hsa-miR-6875-5p, hsa-miR-6876-3p, hsa-miR-6883-5p, hsa-miR-7106-5p, hsa-miR-7111-5p,
hsa-miR-765, hsa-miR-766-5p, hsa-miR-7845-5p, hsa-miR-8065, hsa-miR-921
